PIP4K2C (phosphatidylinositol-5-phosphate 4-kinase type 2 gamma)
Homo sapiens, KEA3, mentha library

Content: binding partners from mentha

Interacting proteins (35):
CAMKV, EPB41L3, TULP3, GSPT2, PRICKLE3, TNFRSF19, APP, EAF1, GPBP1L1, AHCYL2, PIP4K2C, ARHGAP22, ZRANB2, SKP1, TNFRSF1A, MTPN, CSNK2A1, HSD17B10, FBXO25, APBA3, CSNK2B, CSNK2A2, SUN2, DDX23, ARL6IP4,
MYL9, LZTS2, ELAVL1, HIF1AN, PRPF8, ZNF428, NCAPD3, NF2, PIP4K2A, POC1B
